Organism: Homo sapiens
Source: DSigDB
Evidence: ChEMBL activity

Targets (1):
- PMP22 (peripheral myelin protein 22): Potency 23934.1 nM

Compound: ketoprofen
